Organism: Homo sapiens
Source: Enrichr library Rare Diseases AutoRIF ARCHS4 Predictions
Set type: genes associated with a disease
Resource: https://amp.pharm.mssm.edu/geneshot/

Genes (200):
ABCA2, ABCD1, ABHD12, ABR, ACADVL, ACO2, ACP2, ACSL5, ADIPOR2, ADORA1, AGAP3, AGPAT3, AIFM3, AKT1S1, ALDH4A1, ALDOA, ANAPC2, ANPEP, ANXA11, AP1B1, AP2M1, APH1A, ARF3, ARHGEF10L, ARHGEF11,
ARL8A, ATP1A1, ATP6AP1, ATP6V0C, ATXN7L3, AUP1, BCAP31, BCL3, BSG, C1orf115, C1QA, C1QC, CALM3, CAMTA2, CAPNS1, CARNS1, CBR1, CDC37, CDK18, CENPB, CERS2, CH507-9B2.1, CHADL, CHMP1A, CHMP4B,
CLCN7, CLPTM1, CLUH, CNDP2, CNP, COASY, CORO1B, CREG1, CRYL1, CST3, CTSA, CTSB, CTSD, CTSZ, CYP27A1, DBNDD2, DGAT1, DGKZ, DNAJB2, DNAJC5, DNM2, DPP7, EIF4H, ENTPD6, ERMN,
ESRRA, FA2H, FASTK, FBXW5, FCGRT, FLII, FLOT1, GAA, GAK, GAS7, GLUD1, GNA11, GNB2, GPRC5B, GRINA, GRN, HAPLN2, HCN2, IGSF8, ILRUN, INF2, ITM2C, ITPK1, KCNJ10, KIAA0930,
KIAA2013, KLF16, LAMP1, LGALS9, LGI3, LHPP, LMTK1, MAG, MAN2B1, MAP6D1, MAPKAPK2, MBP, MGAT1, MGAT4B, MINK1, MOGS, MTURN, MYRF, NACC2, NAGLU, NAPA, NDRG2, NDUFV1, NELFB, NOP9,
NUCB1, OAZ1, OGDH, OGFR, PAQR6, PCK2, PCYT2, PDXK, PEPD, PFKL, PLCB3, PLEKHB1, PLEKHM2, PLP1, PNPLA6, PPIF, PPP1R9B, PPP6R1, PRPF19, PRR18, PSAP, PTGDS, PTPA, RAB1B, RAB20,
RAB35, RAB5C, RALGDS, RASSF4, RER1, RNH1, RUSF1, SBF1, SDF4, SELENOP, SEPHS2, SEPTIN4, SIRPA, SLC15A3, SLC27A4, SLC5A11, SLCO2B1, SMG5, SQOR, SQSTM1, SRC, TAOK2, TBC1D9B, TEF, TFE3,
TICAM1, TJP2, TMBIM1, TMEM127, TMEM235, TMEM259, TMEM63B, TNIP1, TOLLIP, TOM1, TP53INP2, TPCN1, TPD52L2, TPP1, TPPP, TSC22D4, TTYH2, UNC93B1, UPF1, USF2, VAC14, WBP2, WDR81, XAB2, ZDHHC5

Gene set: Alpers syndrome
